# RNA polymerase II carboxy-terminal domain kinase activity (GO:0008353)

Organism: Saccharomyces cerevisiae
Source: YeastEnrichr library GO Molecular Function 2018
Set type: genes annotated to a Gene Ontology molecular function

Genes (9):
- CTK1 (cyclin-dependent serine/threonine protein kinase CTK1)
- KIN28 (TFIIH complex serine/threonine-protein kinase subunit KIN28)
- RAD3 (TFIIH/NER complex ATP-dependent 5'-3' DNA helicase subunit RAD3)
- SGV1 (cyclin-dependent serine/threonine protein kinase SGV1)
- SSL2 (TFIIH/NER complex ATPase/helicase subunit SSL2)
- SSN3 (cyclin-dependent serine/threonine protein kinase SSN3)
- TFB1 (TFIIH/NER complex subunit TFB1)
- TFB2 (TFIIH/NER complex subunit TFB2)
- TFB4 (TFIIH/NER complex subunit TFB4)
